Curated gene-disease associations, Comparative Toxicogenomics Database
Organism: Homo sapiens

Invasive Pneumococcal Disease, Recurrent Isolated, 2: IKBKG (OMIM 300636)
Iridogoniodysgenesis type1: FOXC1 (OMIM 601631)
Iridogoniodysgenesis, dominant type: PITX2 (PMID 10502778)
Iron-Refractory Iron Deficiency Anemia: TMPRSS6 (OMIM 206200)
Irritable Bowel Syndrome: IL10 (PMID 12404228); TPSAB1 (PMID 27749843)
Isaacs Syndrome: HINT1 (OMIM 137200)
Ischiopatellar dysplasia: TBX4 (OMIM 147891)
Isobutyryl-CoA dehydrogenase deficiency: ACAD8 (OMIM 611283)
Isodicentric Chromosome 15 Syndrome: GABRA5 (PMID 23663378); GABRB3 (PMID 23663378); GABRG3 (PMID 23663378)
Isolated Growth Hormone Deficiency, Type IB: GH1 (OMIM 612781)
Isolated Growth Hormone Deficiency, Type II: GH1 (OMIM 173100)
JANSEN-DE VRIES SYNDROME: PPM1D (OMIM 617450)
Jackson-Weiss syndrome: FGFR1 (OMIM 123150); FGFR2 (OMIM 123150)
Jacobs syndrome: PRG4 (PMID 10545950)
Jansen type metaphyseal chondrodysplasia: PTH1R (OMIM 156400)
Jaundice, Chronic Idiopathic: ABCC2 (PMID 16952291)
Jaundice, Neonatal: NR1I2 (PMID 22371261)
Jaundice, Obstructive: ABCB4 (PMID 22022477)
Jejunal Atresia with Microcephaly and Ocular Anomalies: CENPF (OMIM 243605)
Jensen syndrome: TIMM8A (PMID 11803487)
Jervell And Lange-Nielsen Syndrome 2: KCNE1 (OMIM 612347)
Jervell-Lange Nielsen Syndrome: KCNE1 (PMID 9354783); KCNQ1 (OMIM 220400)
Jeune syndrome: TTC21B (PMID 21258341)
Job Syndrome: DOCK8 (OMIM 243700); IFNG (PMID 16112032); STAT3 (PMID 25038750)
Johanson Blizzard syndrome: UBR1 (OMIM 243800)
Joint Diseases: LTF (PMID 16640825)
Joint Instability: CHST14 (PMID 20842734); COMP (PMID 9887340); ZNF469 (PMID 18452888)
Joubert Syndrome 10: OFD1 (OMIM 300804)
Joubert Syndrome 7: RPGRIP1L (OMIM 611560)
Joubert Syndrome 8: ARL13B (OMIM 612291)
Joubert Syndrome 9: CC2D2A (OMIM 612285)
Joubert syndrome 2: TMEM216 (OMIM 608091)
Joubert syndrome 3: AHI1 (OMIM 608629)
Joubert syndrome 4: NPHP1 (OMIM 609583)
Joubert syndrome 5: CEP290 (OMIM 610188)
Joubert syndrome 6: TMEM67 (OMIM 610688)
Juvenile Polyposis with Hereditary Hemorrhagic Telangiectasia: SMAD4 (OMIM 175050)
Juvenile macular degeneration and hypotrichosis: CDH3 (OMIM 601553)
Juvenile polyposis syndrome: BMPR1A (OMIM 174900); DPP (PMID 23733344); SMAD4 (OMIM 174900)
Juvenile-onset dystonia: ACTB (OMIM 607371)
